Organism: Mus musculus
Source: miEAA, miRTarBase mature

microRNAs (6):
mmu-miR-181a-5p mmu-miR-329-3p mmu-miR-342-3p mmu-miR-362-3p mmu-miR-377-3p mmu-miR-9-5p

microRNA set: Zdhhc7
